Structure: adult mushroom body anterior paired lateral cell
Species: Drosophila melanogaster
Database: Alliance of Genome Resources curated wild-type expression
Description: Mushroom body intrinsic neuron with a large (~10um) cell body at the dorsal margin of the ventrolateral protocerebrum, in the lateral cell body region, between the anterior lateral superior clamp and the optic lobe (Tanaka et al., 2008). Its cell body fiber projects dorsomedially towards the mushroom body and bifurcates (Tanaka et al., 2008). One branch joins the mediolateral antennal lobe tract to enter the calyx and extensively arborizes there, with the other branch entering the medial region of the vertical lobes (Tanaka et al., 2008). It provides a more substantial proportion of input to Kenyon cells in the dorsal and ventral accessory calyces than in the lateral accessory calyx (Li et al., 2020). Its arborizations fill the entire mushroom body (Tanaka et al., 2008; Liu and Davis, 2009; Takemura et al., 2017; Li et al., 2020). It is GABAergic (Liu and Davis, 2009) and forms synapses with Kenyon cells in both directions throughout the mushroom body (Takemura et al., 2017; Li et al., 2020). It is also electrically connected to the mushroom body dorsal paired medial cell (Wu et al., 2011). It responds to odor and shock stimuli and suppresses and is suppressed by learning (Liu and Davis, 2009). It develops from the larval APL cell (Truman et al., 2023).
Identifier: FBbt:00100222
Synonyms: adult APL; APL; MB anterior paired lateral neuron; MB-APL
Parent terms: is a mushroom body intrinsic neuron; is a anterior ectoderm derivative; is a adult interneuron; is a primary interneuron; is a adult GABAergic neuron; part of adult brain

Genes expressed here (1):
- Optix (optix): (adult stage, in situ reporter) PMID:21530258; (adult stage, in situ reporter); 1 more
